Gene group: Cystatins, type 2 (CST)
Species: Homo sapiens
Database: HGNC gene groups
Identifier: HGNC group 965
Parent terms: subgroup of Cystatin superfamily

Members (16):
CSTL1, CST13P, CST5, CST12P, CST11, CST4, CST9, CST9L, CST6, CST7, CST3, CST9LP2, CST1, CST9LP1, CST2, CST8
